ZNF507 human tf ARCHS4 coexpression
Homo sapiens, Enrichr library ARCHS4 TFs Coexp

Set type: genes whose expression correlates most with the named gene across public RNA-seq samples
Resource: http://amp.pharm.mssm.edu/archs4

Genes (299):
A4GNT, ABBA01000934.1, AC006987.6, AC007919.19, AC074019.2, ACACA, ADGRD2, ADRA1B, AHCTF1, AHSA2P, ANAPC1, AP1M1, APBB2, AQP12A, ARMC10, ASH1L, ASXL2, ATF4, ATOH7, ATP11B, ATXN1L, BAZ1B, BCLAF1, BCOR, BIRC6,
BLTP1, BRD2, CBLN4, CCDC177, CCT6B, CDC25A, CDH3, CDK12, CEACAMP10, CEBPG, CEP104, CEP350, CFLAR, CHD8, CHKB-CPT1B, CHML, CHST7, CKAP5, CLDN22, CLPX, CNBD1, CNKSR3, CNOT1, CTD-2014N11.1, DDX17,
DDX18, DDX21, DDX42, DDX46, DDX53, DHODH, DHX9, DICER1, DIDO1, DIS3, DMXL1, DUS4L, ECD, EIF3A, EIF4B, ELK4, EP300, ESPNL, EXTL1, FAM197Y7, FBXL20, FBXO48, FGF20, FOXC1, FOXD4L4,
FUNDC2P2, G3BP1, GCN1, GGA1, GMPS, GSPT1, GSTA3, GTF3C1, GTF3C4, HASPIN, HCFC1, HEATR1, HELZ, HERC1, HNRNPL, HNRNPU, HNRNPUL1, HSPD1, HUWE1, ICE1, IFT22, ILF3, IPO5, IPO7, IRS4,
JRK, KAT6A, KB-1027C11.4, KDM3B, KHDC4, KIAA1671, KLHDC9, KLHL15, KMT2D, KPNB1, KRT18P27, KRT8P37, KRTAP9-6, KRTAP9-7, LARP1, LHX4, LIN54, LINC02693, LRBA, LRPPRC, LYRM9, MACF1, MARCHF10, MCM3AP, MDC1,
MED13, MED13L, MESD, MGA, MKI67, MTOR, MYSM1, NAA30, NALF2, NCAPD3, NCOR1, NDUFA9P1, NKX2-4, NOL9, NOLC1, NPM1P38, NR2C2, NSD1, NSD2, NUCKS1, NUFIP2, NUP153, NUP205, OAZ3, OR7E94P,
OR9N1P, ORC4, PABPC4, PAEP, PAICS, PANK3, PDCD11, PDCL3P6, PDLIM5, PDS5A, PDSS2, PHF3, PKD1L2, POLR2J3, PPP4R3A, PRDM10, PRKDC, PRPF8, PRR14L, PRR5-ARHGAP8, PTPN11, PURB, RAB43P1, RALGAPB, RANBP2,
RANBP9, RBM12, RBM12B, RBSN, RCN2, REV1, REXO1L8P, RFWD3, RGPD5, RIF1, RLIM, RNF169, RP11-104G3.2, RP11-153I24.5, RP11-288K12.1, RP11-325O24.2, RP11-366M4.17, RP11-368M16.3, RP11-447H19.3, RP11-484L7.2, RP13-130D24.1, RP3-347M6.2, RP4-633I8.3, RP5-828K20.1, RP6-24A23.6,
RPL21P127, RPRD2, RPUSD2, S100PBP, SC22CB-1E7.1, SCAF4, SCAF8, SCN10A, SERBP1, SETD5, SETDB1, SETX, SF3B3, SFPQ, SIRT4, SIX4, SLC16A13, SLC16A7, SLC16A8, SLC38A1, SLC44A5, SLC9A4, SMAD4, SMARCC1, SMC1A,
SMC4, SMG1, SOCS5P2, SON, SP1, SPACA6, SPACA9, SPC25, SPEN, SPG11, SRCAP, SRRM2, SRSF1, STIL, STK35, STRN, SUZ12, SYMPK, SYNCRIP, TAF1, TAF4B, TAOK1, TASOR2, TATDN3, TCF20,
TFDP1, TFDP2, THOC5, TICRR, TJP1, TLK2, TMEM212, TMEM266, TMPO, TMPPE, TNPO1, TOP3A, TPR, TRIP12, TRRAP, TSPO2, UBA2, UBR4, UBR5, URB1, URB2, URI1, USP24, USP49, VIRMA,
VPS13A, WAPL, WASH5P, WNK1, XIAP, XPO1, XPO5, XPOT, ZGRF1, ZKSCAN5, ZKSCAN8, ZNF24, ZNF445, ZNF490, ZNF549, ZNF562, ZNF587B, ZNF697, ZNF703, ZNF728, ZNF778, ZNF8, ZNF81, ZXDB
